Organism: Homo sapiens
Source: Enrichr library Rummagene transcription factors
Set type: gene sets mined from supplementary tables of open-access papers
Resource: https://rummagene.com/

Genes (148):
ACTN1, ACTN2, ACTN3, ACTN4, ADAM11, ADAM12, ADAM15, ADAM2, ADAM22, ADAM23, ADAM33, ADAM9, ARAF, ARID2, ATRX, AURKB, BLM, BRAF, BRIP1, BRSK1, C8orf44-SGK3, CAMK2G, CCND1, CD82, CDC42,
CDK1, CDK11A, CDK11B, CDK18, CDK19, CDK4, CDK7, CDK8, CDKL2, CDKN2A, CHD8, CILK1, CIT, CSNK2A2, DDR1, DDR2, DDX11, DDX11L8, DDX12P, DST, EZH1, EZH2, FLNA, FLNB, FLNC,
GNA11, GNAQ, GRK4, GRK6, GSK3B, KIT, LATS2, MAP2K1, MAP2K2, MAP3K12, MAP3K13, MAPK15, MAPK4, MAPK6, MDM2, MELK, MITF, MMP1, MMP11, MMP14, MMP15, MMP17, MMP2, MMP24, MMP25,
MMP3, MMP7, MMP8, MMP9, MOK, MRAS, MUS81, NF1, NUAK2, ORAI1, PAK1, PALB2, PCNA, PDGFRA, PKN1, PLEC, PLK4, PPM1D, PPP6C, PREX2, PRKAA1, PRKCD, PTEN, PTK7, RAC1,
RAC2, RAC3, RAD51C, RALB, RAP1A, RAP2A, RB1, RECQL, RECQL5, RHEB, RHOA, RHOC, RHOD, RHOQ, RHOU, RIT1, RIT2, RND1, RND3, RPS27, RPS6KA3, RRAS, RYK, SF3B1, SGK1,
SGK3, SNRK, SNX31, SPP1, SPRED1, STIM1, STIM2, STK36, STK38, SYK, SYNE1, SYNE2, TACC1, TERT, TIE1, TNK2, TOP3A, TP53, TYRO3, UTRN, VEGFA, WHR1, WRN

Set: PMC10335698-pone.0285806.s008.xlsx-Cancer Driver Gene In KD group-Gene AR
Study: PMC10335698
